Organism: Candida parapsilosis CDC317
Source: Gene Ontology annotations
Aspect: biological process
Evidence codes: IEA electronic annotation

Genes annotated directly (1):
- CDC42 (Rho family GTPase): acts upstream of or within, IEA

GO term: regulation of endocytic recycling
Any process that modulates the frequency, rate or extent of endocytic recycling.
Identifier: GO:2001135
Parent terms: is a regulation of intracellular transport; is a regulation of vesicle-mediated transport
Regulates: regulates endocytic recycling
